# congenital disorder of glycosylation type IIe

Organism: Rattus norvegicus
Source: Alliance of Genome Resources disease annotations
Evidence codes: IEA electronic annotation

A congenital disorder of glycosylation type II that has material basis in a mutation of the COG7 gene on chromosome 16p12.2.

Associated genes (1):
- Cog7 (component of oligomeric golgi complex 7): implicated via orthology, IEA based on COG7 (Hsa), Cog7 (Dme)

Identifier: DOID:0070257
Synonyms: carbohydrate deficient glycoprotein syndrome type IIe; CDG2E; CDG IIE; CDGIIE; CDG syndrome type IIe; COG7-CDG
Parent terms: is a congenital disorder of glycosylation type II; is a autosomal recessive disease
